Organism: Mus musculus (genes given as human orthologs)
Source: Harmonizome dataset MPO Gene-Phenotype Associations
Set type: phenotype
Association: gene-phenotype associations from phenotyping studies of knockout mice
Measurement: association by various assays depending on phenotype

Genes (499):
PTGDR2, NLK, LAMC3, CACNA1A, EBF1, TRIB1, ID1, MMP9, GATA2, PIP5K1C, KMT2A, BCL2L11, CREBBP, GFI1B, RTBDN, PF4, NCOA6, XRCC5, SERPINB2, PROCR, OPRM1, BLM, CTSG, DIDO1, IL7,
WTAP, FZR1, SENP1, WAS, CBL, PKNOX1, GAB2, BHLHE41, MED30, ZNF385A, TWF1, EPX, CHD2, SNAP47, GP9, HOXB4, IL33, SNAI2, TOMM5, RELB, GHRHR, SLC25A21, GIMAP1-GIMAP5, COMMD3-BMI1, IKZF1,
PFDN1, ITGA2B, SUZ12, METTL24, ACVR2A, CREB3L1, CCR3, PLA2G10, FLT3, GNRH1, KXD1, SPP1, PGM3, UROS, LAIR1, SIRPA, PCLAF, SYK, ARRB2, ABRAXAS2, IL33R, BUB1B, NFE2, EP300, SIN3B,
EXOC6, IL6ST, VASP, CD34, STEAP3, APOE, SLC7A11, LHX2, SPRED2, CDKN2C, ABL1, IKBKG, GATA1, SLC35D3, RASA3, ABCA1, THBS1, GPR107, SQSTM1, SELP, ANO6, MATK, IL4, HPS5, TP53,
RAF1, GPRC5C, BRCA2, ENTPD1, FLI1, SOD1, FZD9, DKC1, LMO2, IL13RA2, BBS5, SH2B3, WDR1, WDR37, LIG4, STIM1, SMAP1, RABGGTA, ID2, CDKN1C, JAK2, C1GALT1, TNFRSF9, IL10, DOCK7,
FOXN1, ASPM, C3AR1, BLOC1S6, BACH2, OSMR, PDGFB, ATP4A, TBK1, IL3RA, CEBPE, PHF20, NCOA3, HTRA2, PLSCR1, SLC20A1, PTCH2, SP3, BCL11A, KISS1R, PRF1, HTR3A, MPL, BRD1, DOK1,
ANXA7, RC3H1, PDGFRB, AP3D1, RBL1, NLRP3, SLC35C1, XBP1, LIF, GPC2, VHL, NCOR2, AP3B1, BMAL1, PSTPIP2, CSF3R, CBFB, TMPO, TRIM21, TAL1, NHP2, CISH, THPO, SPSB2, TCIRG1,
FIG4, ELAVL1, ICAM1, ST3GAL4, ZFPM1, IL2RB, MIR451A, FBXO7, FANCC, HPS4, SOCS1, ATR, SLC7A1, GALNT1, SYTL1, GIT2, ZFP36, FGFRL1, SLC19A2, EGR1, HPS1, RPL27A, MSI2, BLOC1S5, STAT1,
KLF1, ESR2, PLD1, AHSP, USP18, KPNA1, DTNBP1, ASXL1, RB1, CHRNB2, NR3C1, MIR144, SPRED1, RAB27B, RRM2B, MAFG, CBFA2T3, LGMN, GFUS, AR, PHTF2, CLIC1, KIT, REL, DCC,
TPMT, CTSE, HPS3, SPTA1, CEBPA, HMGB3, EP400, PEDS1, CDK6, PEX3, PRKAB1, PRKDC, JAK1, NFE2L2, FCER1G, E2F4, BCL2L1, PICALM, ALOX15, MFAP2, MLLT3, CTC1, LTB4R, LCN2, HIP1,
CHRNA7, HOXA9, DIAPH3, NGFR, PSPH, LIG1, ENC1, FAS, CXCL12, MIF, RAB27A, PLCG1, TMOD3, KMT2E, ZNF182, MPZL3, MDM4, ORAI1, RIOX2, DST, ABCG5, ADD1, UNC13D, AIF1, SERPINI2,
SLC37A4, ATF4, HBZ, ABCG1, S1PR4, XRCC6, FGF2, MYH9, ESRRA, B4GALT1, ADAR, DZANK1, FOXP3, NQO1, ZFP36L2, RAD50, PRDX2, ERCC1, GADD45B, IFNB1, PPT2, TDP2, IFNGR1, CLEC1B, HPRT1,
AP4E1, EPO, CPA3, TRAT1, NDFIP2, GNAI2, PLEK, TUBB1, IL25, HYAL2, CNN2, MXD1, ANK1, MDM2, AMPD1, RAG1, HBP1, CD59, SAMD9L, USP38, TWSG1, AGL, NOS2, PTPN11, SLC4A4,
FANCA, HHEX, COL10A1, TNFRSF11A, INCA1, RASSF2, BAG1, CD151, IL2RG, PITX3, MYB, RCOR1, SAC3D1, ZC3H12A, PIK3CG, GP1BB, LRFN2, TREML1, PER2, LDHA, IRF8, ARID3A, CD47, CLK1, NQO2,
SLX4, GADD45A, SELPLG, CSF1, STX11, RNF8, TOM1L2, ABCB1, JARID2, CCR2, IL31RA, IL5RA, ITGB2, DCK, MPIG6B, RUNX2, ERG, NFKBIA, COL4A3, UNC93B1, TET2, SLC38A10, LBR, SIPA1, PROS1,
HBA1, DIAPH1, GALC, IL4R, PTPN2, PBX1, SIGLEC8, MECOM, HCK, SVIL, CLEC10A, TRPC2, LYL1, PTGS2, FBXO11, GFI1, BNIP3L, USP1, IL13RA1, CEBPB, FES, LGALS3, MEIS1, RHOF, RANBP10,
ITGAL, LAT, NDFIP1, ARHGAP1, ARID5B, CRLF3, ATP7B, SLC4A1, SOD2, CCL11, ICAM2, TYK2, ABCC10, TSPAN33, ELMOD1, ADAMTS13, SPI1, SYT1, AGO2, ARHGEF5, GON4L, IL13, EIF2AK2, ATP6V0A1, RUNX1,
GJA1, CCR4, IL1R1, SOS1, THBS2, LYST, TFRC, MTUS1, RHBDF1, CSF1R, MYSM1, AHCYL1, KITLG, RAG2, SP1, WDTC1, IL2, OXR1, NBEAL2, SIRT2, IL7R, DOT1L, ITGB7, JAM2, ACSL4,
FLT3LG, EPOR, IL5, FYB1, KAT6A, MED1, RAPGEF2, MYC, SIRT6, PTPRC, ITGAM, PLCD1, ESR1, CCND3, NPM1, FUT4, BLOC1S4, DYRK3, INPP5D, IL21R, MIR223, BTK, CXCR4, MAP3K14, PIK3C2A,
IL17RB, KLF13, PRG2, BCL6, NCKAP1L, ARID4A, SHARPIN, TIMP1, CDKN1A, BAK1, CCNE1, TBXT, NFKB1, PTTG1, PDLIM1, TTC7A, PTPN6, HAX1, PKLR, FCER1A, FUT7, LYN, CSF2RB, GP1BA

Set: abnormal bone marrow cell morphology/development
any structural anomaly of the cells found in the bone marrow (Mammalian Phenotype Ontology, MP_0002398)
Link: http://www.informatics.jax.org/searches/Phat.cgi?id=MP:0002398
